Organism: Homo sapiens
Source: DGIdb

Targets (80):
- FAU (FAU ubiquitin like and ribosomal protein S30 fusion): inhibitor; ChEMBL
- RPL10 (ribosomal protein L10): inhibitor; ChEMBL
- RPL10A (ribosomal protein L10a): inhibitor; ChEMBL
- RPL11 (ribosomal protein L11): inhibitor; ChEMBL
- RPL12 (ribosomal protein L12): inhibitor; ChEMBL
- RPL13 (ribosomal protein L13): inhibitor; ChEMBL
- RPL13A (ribosomal protein L13a): inhibitor; ChEMBL
- RPL14 (ribosomal protein L14): inhibitor; ChEMBL
- RPL15 (ribosomal protein L15): inhibitor; ChEMBL
- RPL17 (ribosomal protein L17): inhibitor; ChEMBL
- RPL18 (ribosomal protein L18): inhibitor; ChEMBL
- RPL18A (ribosomal protein L18a): inhibitor; ChEMBL
- RPL19 (ribosomal protein L19): inhibitor; ChEMBL
- RPL21 (ribosomal protein L21): inhibitor; ChEMBL
- RPL22 (ribosomal protein L22): inhibitor; ChEMBL
- RPL23 (ribosomal protein L23): inhibitor; ChEMBL
- RPL23A (ribosomal protein L23a): inhibitor; ChEMBL
- RPL24 (ribosomal protein L24): inhibitor; ChEMBL
- RPL26 (ribosomal protein L26): inhibitor; ChEMBL
- RPL27 (ribosomal protein L27): inhibitor; ChEMBL
- RPL27A (ribosomal protein L27a): inhibitor; ChEMBL
- RPL28 (ribosomal protein L28): inhibitor; ChEMBL
- RPL29 (ribosomal protein L29): inhibitor; ChEMBL
- RPL3 (ribosomal protein L3): inhibitor; ChEMBL
- RPL30 (ribosomal protein L30): inhibitor; ChEMBL
- RPL31 (ribosomal protein L31): inhibitor; ChEMBL
- RPL32 (ribosomal protein L32): inhibitor; ChEMBL
- RPL34 (ribosomal protein L34): inhibitor; ChEMBL
- RPL35 (ribosomal protein L35): inhibitor; ChEMBL
- RPL35A (ribosomal protein L35a): inhibitor; ChEMBL
- RPL36 (ribosomal protein L36): inhibitor; ChEMBL
- RPL36A (ribosomal protein L36a): inhibitor; ChEMBL
- RPL37 (ribosomal protein L37): inhibitor; ChEMBL
- RPL37A (ribosomal protein L37a): inhibitor; ChEMBL
- RPL38 (ribosomal protein L38): inhibitor; ChEMBL
- RPL39 (ribosomal protein L39): inhibitor; ChEMBL
- RPL4 (ribosomal protein L4): inhibitor; ChEMBL
- RPL41 (ribosomal protein L41): inhibitor; ChEMBL
- RPL5 (ribosomal protein L5): inhibitor; ChEMBL
- RPL6 (ribosomal protein L6): inhibitor; ChEMBL
- RPL7 (ribosomal protein L7): inhibitor; ChEMBL
- RPL7A (ribosomal protein L7a): inhibitor; ChEMBL
- RPL8 (ribosomal protein L8): inhibitor; ChEMBL
- RPL9 (ribosomal protein L9): inhibitor; ChEMBL
- RPL9P7 (ribosomal protein L9 pseudogene 7): inhibitor; ChEMBL
- RPL9P8 (ribosomal protein L9 pseudogene 8): inhibitor; ChEMBL
- RPLP0 (ribosomal protein lateral stalk subunit P0): inhibitor; ChEMBL
- RPLP1 (ribosomal protein lateral stalk subunit P1): inhibitor; ChEMBL
- RPS10 (ribosomal protein S10): inhibitor; ChEMBL
- RPS11 (ribosomal protein S11): inhibitor; ChEMBL
- RPS12 (ribosomal protein S12): inhibitor; ChEMBL
- RPS13 (ribosomal protein S13): inhibitor; ChEMBL
- RPS14 (ribosomal protein S14): inhibitor; ChEMBL
- RPS15 (ribosomal protein S15): inhibitor; ChEMBL
- RPS15A (ribosomal protein S15a): inhibitor; ChEMBL
- RPS16 (ribosomal protein S16): inhibitor; ChEMBL
- RPS17 (ribosomal protein S17): inhibitor; ChEMBL
- RPS18 (ribosomal protein S18): inhibitor; ChEMBL
- RPS19 (ribosomal protein S19): inhibitor; ChEMBL
- RPS2 (ribosomal protein S2): inhibitor; ChEMBL
- RPS20 (ribosomal protein S20): inhibitor; ChEMBL
- RPS21 (ribosomal protein S21): inhibitor; ChEMBL
- RPS23 (ribosomal protein S23): inhibitor; ChEMBL
- RPS24 (ribosomal protein S24): inhibitor; ChEMBL
- RPS25 (ribosomal protein S25): inhibitor; ChEMBL
- RPS26 (ribosomal protein S26): inhibitor; ChEMBL
- RPS27 (ribosomal protein S27): inhibitor; ChEMBL
- RPS27A (ribosomal protein S27a): inhibitor; ChEMBL
- RPS28 (ribosomal protein S28): inhibitor; ChEMBL
- RPS29 (ribosomal protein S29): inhibitor; ChEMBL
- RPS3 (ribosomal protein S3): inhibitor; ChEMBL
- RPS3A (ribosomal protein S3A): inhibitor; ChEMBL
- RPS4X (ribosomal protein S4 X-linked): inhibitor; ChEMBL
- RPS4Y1 (ribosomal protein S4 Y-linked 1): inhibitor; ChEMBL
- RPS5 (ribosomal protein S5): inhibitor; ChEMBL
- RPS6 (ribosomal protein S6): inhibitor; ChEMBL
- RPS7 (ribosomal protein S7): inhibitor; ChEMBL
- RPS8 (ribosomal protein S8): inhibitor; ChEMBL
- RPS9 (ribosomal protein S9): inhibitor; ChEMBL
- RPSA (ribosomal protein SA): inhibitor; ChEMBL

Compound: DORLIMOMAB ARITOX
